# mesenchyme derived from lateral plate

Organism: Mus musculus
Source: Alliance of Genome Resources curated wild-type expression
Aspect: anatomical structure
Further genes annotated only to more specific terms: 1384

Genes expressed here (77):
- Aldh1a2 (aldehyde dehydrogenase family 1, subfamily A2): (TS14, RNA in situ) PMID:20801112
- Arl13b (ADP-ribosylation factor-like 13B): (TS17, immunohistochemistry) PMID:21945076
- Bmp2 (bone morphogenetic protein 2): (TS14, RNA in situ) PMID:19393343
- Bmp4 (bone morphogenetic protein 4): (TS14, RNA in situ) PMID:15843411; (TS14, RNA in situ) PMID:1893873; 2 more
- Bmp5 (bone morphogenetic protein 5): (TS14, RNA in situ) PMID:10079236
- Bmp7 (bone morphogenetic protein 7): (TS14, RNA in situ) PMID:19393343
- Bmpr1a (bone morphogenetic protein receptor, type 1A): (TS14, RNA in situ) PMID:19393343
- Cited1 (Cbp/p300-interacting transactivator with Glu/Asp-rich carboxy-terminal domain 1): (TS14, RNA in situ) PMID:9533950
- Col2a1 (collagen, type II, alpha 1): (TS17, RNA in situ) PMID:9755172
- Crabp1 (cellular retinoic acid binding protein I): (TS14, immunohistochemistry) PMID:8392461; (TS14, RNA in situ) PMID:1849812
- Dach2 (dachshund family transcription factor 2): (TS17, RNA in situ) PMID:11287190; (TS15, RNA in situ) PMID:11287190
- Dnaaf2 (dynein, axonemal assembly factor 2): (TS15, RNA in situ) PMID:31107948
- Epha3 (Eph receptor A3): (TS17, RNA in situ) PMID:8812059; (TS15, RNA in situ) PMID:8812059
- Epha4 (Eph receptor A4): (TS14, RNA in situ) PMID:9256343
- Erbb4 (erb-b2 receptor tyrosine kinase 4): (TS19, RNA in situ) PMID:16140987; (TS18, RNA in situ) PMID:16140987
- Etv4 (ets variant 4): (TS14, RNA in situ) PMID:11578874
- Etv5 (ets variant 5): (TS14, RNA in situ) PMID:11578874
- Fam181b (family with sequence similarity 181, member B): (TS17, RNA in situ) PMID:26407640; (TS14, RNA in situ) PMID:26407640; 1 more
- Fendrr (Foxf1 adjacent non-coding developmental regulatory RNA): (TS15, RNA in situ) PMID:23369715
- Fgf10 (fibroblast growth factor 10): (TS16, RNA in situ) PMID:16140987; (TS14, RNA in situ) PMID:42281473
- Foxf1 (forkhead box F1): (TS15, RNA in situ) PMID:23369715; (TS15, RNA in situ) PMID:21331042; 1 more
- Gas1 (growth arrest specific 1): (TS16, RNA in situ) PMID:11231094; (TS15, RNA in situ) PMID:11231094
- Gata1 (GATA binding protein 1): (TS15, immunohistochemistry) PMID:29197504; (TS15, RNA in situ) PMID:29197504
- Gata6 (GATA binding protein 6): (TS15, RNA in situ) PMID:29197504
- Hand1 (heart and neural crest derivatives expressed 1): (TS15, RNA in situ) PMID:9171826; (TS16, RNA in situ) PMID:9171826; 1 more
- Hand2 (heart and neural crest derivatives expressed 2): (TS14, RNA in situ) PMID:10804186; (TS14, RNA in situ) PMID:31422919; 3 more
- Hdnr (Hand2 downstream lncRNA): (TS14, RNA in situ) PMID:31422919; (TS15, RNA in situ) PMID:31784461
- Hexim1 (hexamethylene bis-acetamide inducible 1): (TS17, RNA in situ) PMID:15172687
- Hoxa1 (homeobox A1): (TS14, RNA in situ) PMID:1673098
- Hoxb1 (homeobox B1): (TS14, RNA in situ) PMID:1673098; (TS14, RNA in situ) PMID:9334279
- Hoxb5 (homeobox B5): (TS14, immunohistochemistry) PMID:1292750; (TS14, immunohistochemistry) PMID:1353982
- Hoxb8 (homeobox B8): (TS14, RNA in situ) PMID:7915198
- Hoxc8 (homeobox C8): (TS14, immunohistochemistry) PMID:9723177
- Hoxd11 (homeobox D11): (TS15, RNA in situ) PMID:38559809
- Hoxd4 (homeobox D4): (TS17, RNA in situ) PMID:9272954; (TS15, RNA in situ) PMID:9272954; 1 more
- Hoxd9 (homeobox D9): (TS17, RNA in situ) PMID:18691704
- Ifitm3 (interferon induced transmembrane protein 3): (TS14, immunohistochemistry) PMID:23639725
- Ift38 (intraflagellar transport 38): (TS15, immunohistochemistry) PMID:23351563
- Isl1 (ISL1 transcription factor, LIM/homeodomain): (TS15, RNA in situ) PMID:29197504
- Kdr (kinase insert domain protein receptor): (TS14, knock-in reporter) PMID:10964471
- Lhx1 (LIM homeobox protein 1): (TS14, RNA in situ) PMID:16216236
- Ly76 (lymphocyte antigen 76): (TS15, immunohistochemistry) PMID:29197504
- Meis1 (Meis homeobox 1): (TS19, RNA in situ) PMID:10586884
- Meis2 (Meis homeobox 2): (TS19, RNA in situ) PMID:10586884
- Meox1 (mesenchyme homeobox 1): (TS14, RNA in situ) PMID:7588063
- Msx2 (msh homeobox 2): (TS19, RNA in situ)
- Mterf4 (mitochondrial transcription termination factor 4): (TS15, RNA in situ) PMID:22214595; (TS17, RNA in situ) PMID:22214595
- Nkx3-2 (NK3 homeobox 2): (TS14, RNA in situ) PMID:10469600; (TS14, RNA in situ) PMID:9256352
- Nrg3 (neuregulin 3): (TS19, RNA in situ) PMID:16140987; (TS18, RNA in situ) PMID:16140987; 3 more
- Nsa2 (NSA2 ribosome biogenesis homolog): (TS14, RNA in situ) PMID:14613977
- Or52e19b (olfactory receptor family 52 subfamily E member 19B): (TS15, immunohistochemistry) PMID:26116001
- Osr1 (odd-skipped related transcription factor 1): (TS15, knock-in reporter) PMID:16790474
- Pitx1 (paired-like homeodomain transcription factor 1): (TS14, immunohistochemistry) PMID:12441290
- Pitx2 (paired-like homeodomain transcription factor 2): (TS15, RNA in situ) PMID:21224256; (TS15, RNA in situ) PMID:12642485; 4 more
- Prrx1 (paired related homeobox 1): (TS15, immunohistochemistry) PMID:31278164; (TS14, RNA in situ) PMID:1360403
- Prrx2 (paired related homeobox 2): (TS14, RNA in situ) PMID:1680375
- Qpct (glutaminyl-peptide cyclotransferase (glutaminyl cyclase)): (TS17, RNA in situ) PMID:26447138
- Rarb (retinoic acid receptor, beta): (TS14, RNA in situ) PMID:1849812
- Rarg (retinoic acid receptor, gamma): (TS14, RNA in situ) PMID:1849812; (TS14, RNA in situ) PMID:2161730
- Rbp1 (retinol binding protein 1, cellular): (TS14, RNA in situ) PMID:1849812
- Rdh10 (retinol dehydrogenase 10 (all-trans)): (TS15, RNA in situ) PMID:17473173
- Sall4 (spalt like transcription factor 4): (TS15, RNA in situ) PMID:30401915; (TS15, knock-in reporter) PMID:30401915
- Septin9 (septin 9): (TS14, RNA in situ) PMID:12039034
- Shroom3 (shroom family member 3): (TS15, knock-in reporter) PMID:32511952
- Sox11 (SRY (sex determining region Y)-box 11): (TS15, RNA in situ) PMID:20596238
- Sox12 (SRY (sex determining region Y)-box 12): (TS15, RNA in situ) PMID:20596238
- Sox4 (SRY (sex determining region Y)-box 4): (TS15, RNA in situ) PMID:20596238
- Sox5 (SRY (sex determining region Y)-box 5): (TS17, RNA in situ) PMID:9755172
- Sox6 (SRY (sex determining region Y)-box 6): (TS17, RNA in situ) PMID:9755172
- Sox9 (SRY (sex determining region Y)-box 9): (TS17, RNA in situ) PMID:9755172
- Tbx3 (T-box 3): (TS18, RT-PCR) PMID:16140987; (TS19, RT-PCR) PMID:16140987; 1 more
- Tbx4 (T-box 4): (TS15, RNA in situ) PMID:24347445
- Tbx5 (T-box 5): (TS14, RNA in situ) PMID:23501471; (TS14, RNA in situ) PMID:42281473; 1 more
- Tgfb2 (transforming growth factor, beta 2): (TS14, RNA in situ) PMID:7687212
- Tmem132c (transmembrane protein 132C): (TS15, RNA in situ) PMID:35690356
- Twist1 (twist basic helix-loop-helix transcription factor 1): (TS14, RNA in situ) PMID:7547472; (TS15, RNA in situ) PMID:14724733
- Twist2 (twist basic helix-loop-helix transcription factor 2): (TS17, RNA in situ) PMID:29084802

Identifier: EMAPA:16409
Parent terms: part of trunk mesenchyme
Child terms with annotated genes: mesenchyme derived from somatopleure (28); mesenchyme derived from splanchnopleure (1432)
